# protein complex oligomerization

Organism: Pseudomonas aeruginosa PAO1
Source: Gene Ontology annotations
Aspect: biological process
Evidence codes: IEA electronic annotation

The process of creating protein oligomers, compounds composed of a small number, usually between three and ten, of component monomers; protein oligomers may be composed of different or identical monomers. Oligomers may be formed by the polymerization of a number of monomers or the depolymerization of a large protein polymer.

Genes annotated directly (1):
- hscB (co-chaperone HscB): involved in, IEA

Further genes annotated to more specific terms (6):
- mexA (multidrug resistance protein MexA)
- PA0743 (NAD-dependent L-serine dehydrogenase)
- PA0974 (hypothetical protein)
- secB (preprotein translocase subunit SecB)
- wbpB (UDP-N-acetyl-2-amino-2-deoxy-D-glucuronate oxidase)
- wbpD (UDP-2-acetamido-3-amino-2,3-dideoxy-D-glucuronate N-acetyltransferase)

Identifier: GO:0051259
Synonyms: protein oligomer assembly; protein oligomer formation; protein oligomerization
Parent terms: is a protein-containing complex assembly
Child terms with annotated genes: protein homooligomerization (2); protein tetramerization (3); protein trimerization (2)
